Gene list: dnaja3
Species: Homo sapiens
Database: Harmonizome dataset GeneRIF Biological Term Annotations
Description: DnaJ (Hsp40) homolog, subfamily A, member 3. This gene encodes a member of the DNAJ/Hsp40 protein family. DNAJ/Hsp40 proteins stimulate the ATPase activity of Hsp70 chaperones and play critical roles in protein folding, degradation, and multimeric complex assembly. The encoded protein is localized to mitochondria and mediates several cellular processes including proliferation, survival and apoptotic signal transduction. The encoded protein also plays a critical role in tumor suppression through interactions with oncogenic proteins including ErbB2 and the p53 tumor suppressor protein. Alternatively spliced transcript variants encoding multiple isoforms have been observed for this gene. [provided by RefSeq, Aug 2011] (NCBI Entrez Gene Database, 9093)
Set type: biological term
Association: gene-biological term associations from literature-supported statements describing functions of genes
Measurement: association by literature curation

Genes (3):
DNAJA3, POLG, DNM1L
